Organism: Caenorhabditis elegans
Source: Gene Ontology annotations
Aspect: molecular function
Evidence codes: EXP inferred from experiment; IBA biological aspect of ancestor; IDA direct assay; IEA electronic annotation

Genes annotated directly (10):
- lap-1: enables, IEA
- ltah-1.2: enables, IBA; IEA
- T27A8.3 (Putative uncharacterized protein T27A8.3): enables, IBA
- dnpp-1: enables, EXP PMID:23427264; IEA
- ltah-1.1: enables, IDA PMID:9774412; IEA; IBA
- pam-1: enables, IEA
- app-1: enables, EXP PMID:11606206; IEA
- map-2: enables, IBA
- F53B6.5 (Peptidase_M24 domain-containing protein): enables, IBA
- pid-5 (Protein pid-5): enables, IEA

Further genes annotated to more specific terms (12):
- Y42A5A.1
- map-1
- Y67D8C.9
- F49B2.6
- K12C11.1 (Peptidase M24 domain-containing protein;Xaa-Pro dipeptidase)
- AC3.5
- icpp-55
- R03G8.6
- T16G12.1 (Putative aminopeptidase-2)
- Y53F4B.20
- anp-1
- T12E12.6 (Peptidase_M1 domain-containing protein)

GO term: aminopeptidase activity
Catalysis of the hydrolysis of a single N-terminal amino acid residue from a polypeptide chain.
Identifier: GO:0004177
Parent terms: is a exopeptidase activity
Child terms with annotated genes: initiator methionyl aminopeptidase activity (2); alanyl aminopeptidase activity (1); metalloaminopeptidase activity (19)
